choloyl-CoA hydrolase activity
Rattus norvegicus, Gene Ontology annotations

Catalysis of the reaction: choloyl-CoA + H2O = cholate + CoA.

Identifier: GO:0033882
Parent terms: is a acyl-CoA hydrolase activity
Aspect: molecular function
Evidence codes: IDA direct assay; IEA electronic annotation; ISO sequence orthology; ISS sequence or structural similarity

Genes annotated directly (2):
- Baat (bile acid CoA:amino acid N-acyltransferase): enables, IEA; ISS; ISO
- Acot8 (acyl-CoA thioesterase 8): enables, IDA PMID:11785945; IEA; ISO
